Heberden Node
Homo sapiens, Harmonizome dataset DisGeNET Gene-Phenotype Associations

Link: https://www.disgenet.org/browser/0/1/0/C0018862
Set type: phenotype
Association: gene-phenotype associations curated from genetic association studies
Measurement: genetic association by data aggregation from genome-wide association and other genetic association studies

Genes (7):
HFE, SFRP4, BMP4, MATN3, COL2A1, BMPR1A, TNFAIP6
